# Bisphosphonate-associated osteonecrosis

Organism: Homo sapiens
Source: Enrichr library DisGeNET
Set type: genes associated with a disease
Resource: https://www.disgenet.org

Genes (9):
CHGA, MAP2K7, MAPK3, MSX1, RAF1, RNASE3, STC1, SYP, TNF
